# tonic skeletal muscle contraction

Organism: Danio rerio
Source: ZFIN single-gene phenotypes, by affected structure or process
Aspect: biological process

A process in which force is generated within tonic skeletal muscle tissue, resulting in a change in muscle geometry. Force generation involves a chemo-mechanical energy conversion step that is carried out by the actin/myosin complex activity, which generates force through ATP hydrolysis. The tonic skeletal muscle is characterized by long lasting contractile responses and high resistance to fatigue.

Genes whose perturbation gives this phenotype (3):
- dmd (dystrophin): (decreased intensity) dmd<ta222a/ta222a> ZDB-PUB-161025-21
- glra1 (glycine receptor, alpha 1): (process quality) WT + MO3-glra1 ZDB-PUB-130923-7; (sporadic) WT + MO2-glra1 ZDB-PUB-130923-7; (sporadic) WT + MO3-glra1 ZDB-PUB-130923-7
- glrbb (glycine receptor, beta b): (process quality) WT + MO2-glrbb ZDB-PUB-130923-7; (sporadic) WT + MO2-glrbb ZDB-PUB-130923-7

Identifier: GO:0014720
Parent terms: is a voluntary skeletal muscle contraction
